Tubulointerstitial Nephritis and Uveitis
Homo sapiens, Rat Genome Database disease ontology annotations

Identifier: DOID:9006404
Synonyms: Dobrin syndrome; TINU syndrome; Tubulointerstitial nephritis and uveitis syndrome; Tubulointerstitial Nephritis with Uveitis
Parent terms: is a interstitial nephritis; is a uveitis
Evidence codes: IAGP association of genotype and phenotype; IEP expression pattern

Genes annotated directly (5):
- CRP (C-reactive protein): disease progression, IEP PMID:20813859
- HLA-DQA1 (major histocompatibility complex, class II, DQ alpha 1): IAGP PMID:12556395
- HLA-DQB1 (major histocompatibility complex, class II, DQ beta 1): IAGP PMID:12556395
- HLA-DRB1 (major histocompatibility complex, class II, DR beta 1): IAGP PMID:12556395
- MUC1 (mucin 1, cell surface associated): IEP PMID:17162148
